# PMC8783930-cd-20-1631 Supplementary Tables suppst1.xlsx-S17 TLX3 In SJTALL030071-Unnamed 0 TLX3

Organism: Homo sapiens
Source: Enrichr library Rummagene transcription factors
Set type: gene sets mined from supplementary tables of open-access papers
Resource: https://rummagene.com/

Genes (16):
ANKFN1, CD8B, CD8B2, COG4, DLEU7, DPPA4, IFTAP, IL7R, KANK4, LTA4H, PON1, PRKAB2, PTPRF, RAG1, TAF7, TLX3

Study: PMC8783930
